# GOMF_UDP_XYLOSYLTRANSFERASE_ACTIVITY

Organism: Mus musculus
Source: MSigDB 2026.2.Mm, GO molecular function

UDP-xylosyltransferase activity

Members (11):
Gxylt1, Gxylt2, Poglut1, Poglut2, Poglut3, Rxylt1, Ugt3a1, Ugt3a2, Xxylt1, Xylt1, Xylt2

Exact source: GO:0035252
